# acetate CoA-transferase activity

Organism: Homo sapiens
Source: Gene Ontology annotations
Aspect: molecular function
Evidence codes: EXP inferred from experiment

Catalysis of the reaction: an acyl-CoA + acetate = a carboxylate + acetyl-CoA.

Genes annotated directly (1):
- ACAA1 (acetyl-CoA acyltransferase 1): enables, EXP PMID:11734571

Identifier: GO:0008775
Parent terms: is a CoA-transferase activity
